Organism: Homo sapiens
Source: miEAA, miRTarBase mature

microRNAs (4):
- hsa-miR-331-3p
- hsa-miR-196b-5p
- hsa-miR-1226-3p
- hsa-miR-34a-5p

microRNA set: MRPS26
